nuclear cyclin-dependent protein kinase holoenzyme complex
Bos taurus, Gene Ontology annotations

Cyclin-dependent protein kinase (CDK) complex found in the nucleus.

Identifier: GO:0019908
Parent terms: is a cyclin-dependent protein kinase holoenzyme complex; is a nuclear protein-containing complex
Child terms with annotated genes: transcription factor TFIIH holo complex (9); cyclin/CDK positive transcription elongation factor complex (7); CKM complex (4)
Aspect: cellular component
Evidence codes: ISS sequence or structural similarity

Genes annotated directly (2):
- CDK12 (cyclin dependent kinase 12): part of, ISS
- CDK13 (cyclin dependent kinase 13): part of, ISS

Further genes annotated to more specific terms (18):
CCNC, CDK7, CCNT2, GTF2H1, CCNH, RB1, CDK19, GTF2H3, CDK9, GTF2H2, MNAT1, ERCC3, CCNT1, CDK8, MED12, ERCC2, GTF2H5, SNW1
